# hyperlysinemia pathway

Organism: Homo sapiens
Source: Rat Genome Database Pathway Ontology annotations
Evidence codes: EXP inferred from experiment

A group of inherited disorders resulting from alterations in the lysine metabolic pathway.

Genes annotated directly: EXP from SMPDB (13):
- AADAT (aminoadipate aminotransferase)
- AASS (aminoadipate-semialdehyde synthase)
- ACAT1 (acetyl-CoA acetyltransferase 1)
- ALDH7A1 (aldehyde dehydrogenase 7 family member A1)
- DHTKD1 (dehydrogenase E1 and transketolase domain containing 1)
- DLD (dihydrolipoamide dehydrogenase)
- DLST (dihydrolipoamide S-succinyltransferase)
- ECHS1 (enoyl-CoA hydratase, short chain 1)
- GCDH (glutaryl-CoA dehydrogenase)
- HADH (hydroxyacyl-CoA dehydrogenase)
- PIPOX (pipecolic acid and sarcosine oxidase)
- SLC25A2 (solute carrier family 25 member 2)
- SLC7A2 (solute carrier family 7 member 2)

Identifier: PW:0001936
Synonyms: hyperlysinemia disease pathway
Parent terms: is a inborn error of amino acid metabolism pathway; is a inborn error of brain metabolic pathway
Child terms with annotated genes: saccharopinuria pathway (13)
